Organism: Rattus norvegicus
Source: PathWhiz, Enrichment Map gene sets
Note: members projected from human orthologs

Genes (27):
Atp1b2 Adra1a Chrnb2 Scn1b Atp1a3 Pomc Grin2a Chrna4 Grin1 Kcnd2 Cacna1a Pcsk2 Atp1b3 Fxyd2 Slc6a2 Oprm1 Scn10a Atp1a1 Htr1a Atp1a4 Atp1a2 Cacnb1 Drd1 Slc6a4 Slc6a3
Atp1b1 Cacna2d2

Pathway: Naltrexone Action Pathway
Identifier: PW000664
